Increased Blood Uric Acid Level MP:0008821
Mus musculus, Enrichr library MGI Mammalian Phenotype Level 4 2024

Set type: genes associated with a phenotype
Resource: http://www.informatics.jax.org/

Genes (22):
Crh, Dll1, Pitx3, Chd7, Lepr, Slc17a3, Uox, Abcg2, Wwox, Slc2a9, Spart, Brd7, G6pc1, Jak1, Etv6, URAHP, Phkb, Umod, Asxl1, Nrsn2, Scube3, Edn2
